Transcription factor: FOXB2 (forkhead box B2)
Species: Homo sapiens
Database: ChEA3, ARCHS4 co-expression library
Content: the 300 genes whose expression follows the factor's most closely across public RNA-seq samples

Co-expressed genes (300):
SKOR2, FOXF2, SP8, MTATP6P14, ZIC5, ZFHX3, STAU1, STUM, OR4C50P, USF2, OR10AB1P, OR7G3, GSG1L, CNGA2, SLCO3A1, OR4S2, FAM27E3, GJA8, ANKRD31, OR7G15P, KCNJ18, GAPDHP34, FBXL19, OTOP3, NAB2,
NSG1, DEFB133, FEZF2, OR2S1P, KLF16, OR11H4, ZNF282, RANGAP1, OR2S2, SAPCD2P1, IGHV3OR16-11, CA15P2, FOXK1, HMX1, NDFIP1P1, MYBBP1A, GGT7, MAZ, FBRSL1, SOX12, RPL12P15, IGHV3OR16-10, ZNF485, MT1JP, TBC1D3P6,
CDCA4P2, KLF15, OR10J1, SLCO1B7, OR4C2P, SLC9A3, OR10J8P, IGHV1OR15-9, NOVA2, MTND6P1, LMNB2, POLRMT, IGHV1-45, MBD3, OR52Z1, RPS15AP7, TBC1D10B, NCLN, DHX37, OR4D1, RNF157, IFNWP2, PIGPP2, TEX101, OR5AP1P,
MIX23P2, HMGN1P3, OR56B1, TELO2, SCAF1, ZNF860, CFAP65, KIF26A, PPP1R26P2, OR2F1, OR13C7, ZNF768, MTND4LP13, ZNF703, SMG5, DUS2, CXXC4, MIPEPP2, SHPK, C1QL4, DUXAP8, CAPN15, IRAK1, OR51H1, RNF187,
MTCO3P35, CSNK1E, SCNN1B, ZNF503, TAOK2, STK11, SCRIB, OR7A3P, ADCY9, ZNF316, CIR1P1, MS4A4E, IRF2BP1, PNMA6B, SEC63P2, CDC25A, SUGT1P2, OR4D7P, HS3ST4, RPS6KA6, CCDC85C, TRBV10-2, ERF, ESPNL, NACC1,
TRPM4, TRIM11, PKD1P1, PRSS58, OR1E3, CD47, PITPNM2, RNY4P13, CACNA1I, TPM3P3, CENPB, PCDH1, TUBB8P11, OR10J2P, CYCSP43, CLUH, PELP1, TRIM28, RAB28P1, RXFP3, PCNX3, CES3, HCFC1, KDM5C, TCP11X3P,
RNF40, ZNF527, POLD1, SRCAP, CBX2, LRFN1, KRABD3, PHF6, OR4D2, EPHB4, MTND3P6, AHDC1, OR4C6, NPY5R, DUX4L19, CYCSP35, SCARF2, TTLL12, TJP3, ATG3P1, ADGRL1, RBM22P12, PCNX2, MARK2, CBX6,
SLC25A10, B4GALNT3, PGAM5, ELOA3P, EPHA8, EPPK1, SBF1, HNRNPUL2-BSCL2, HIC2, TRIM41, KCNQ4, OR1E1, BCDIN3D, ZNF598, TRIM51HP, RABEPKP1, SENP2, MEX3D, DISP2, SHROOM3, TCOF1, ALG14, GPR85, GCN1, OR52H2P,
KIAA1671, PPM1N, USP9YP19, ETF1P1, FBRS, NOC4L, PKD1P5, MYH14, DCUN1D3, SIAE, WNK2, UBE2Q2P1, MRPS11P1, SSU72L6, PRR12, TPRN, NR2F6, INTS1, KIF7, NALF2, ZNF787, H4C12, MNX1, WIZ, PKN3,
PHRF1, REXO1, GJD3, CEP170B, RPS12P27, ANKRD30BL, DNM2, IFITM5, CUL3, CARM1, RREB1, KRT39, DBP, SAPCD2P4, IGF2BP1, MYO7B, ABCF2P1, GPRIN2, INF2, CCDC154, N4BP3, TPM3P7, GOLGA2P7, ATP10B, PRDM13,
ASPNAT, SIN3B, TRIM71, MTCO1P9, ERCC4, NPAS1, RNASEH2B, UPF1, PDGFA, ZSWIM1, MAGEA1, PRRC2A, ARMC12, ZNF512B, SLC25A24P2, NUDT19P4, LRRK1, PKN1, CHAF1A, ZZEF1, NDUFS8, HMGB3, MST1R, HOXC12, OR52K2,
PGBD4, PDE9A, SUMO2P15, SAMD11, ZC3H7B, TNRC18, CACNA1H, PWWP2B, TTC7B, KMT2D, SLC44A3-AS1, ARHGEF16, OR11J5P, CDC42BPG, ADRA2C, OMP, CECR2, RAB28P3, SIX2, FASN, GBP1P1, OR8C1P, OR5D3, ADRA1A, CD2BP2
